MORC2 (MORC family CW-type zinc finger 2)
Homo sapiens, TransmiR v3, ChIP-seq

Level 1: binding at a predicted promoter (7):
hsa-mir-3648-2, hsa-mir-6755, hsa-mir-12136, hsa-mir-5188, hsa-mir-10396a, hsa-mir-3124, hsa-mir-340

Level 2: binding at a promoter supported by high-throughput data (7):
hsa-mir-4461, hsa-mir-4485, hsa-mir-5000, hsa-mir-664a, hsa-mir-6743, hsa-mir-6747, hsa-mir-6851
